Organism: Escherichia coli K-12
Source: Gene Ontology annotations
Aspect: biological process
Evidence codes: IBA biological aspect of ancestor; IDA direct assay; IEA electronic annotation; IGI genetic interaction; IMP mutant phenotype; NAS non-traceable author statement

Genes annotated directly (15):
- accA (acetyl-CoA carboxyltransferase subunit alpha): acts upstream of or within, IGI with accB, accC, accD PMID:10893421; IMP PMID:10893421 | involved in, IDA PMID:4154091; IEA; IBA
- accB (biotin carboxyl carrier protein): acts upstream of or within, IGI with accA, accC, accD PMID:10893421; IMP PMID:10893421 | involved in, IDA PMID:4154091; IEA; IBA
- accC (biotin carboxylase): acts upstream of or within, IGI with accA, accB, accD PMID:10893421; IMP PMID:10893421 | involved in, IDA PMID:4154091; IBA
- accD (acetyl-CoA carboxyltransferase subunit beta): acts upstream of or within, IGI with accA, accB, accC PMID:10893421; IMP PMID:10893421 | involved in, IDA PMID:4154091; IEA; IBA
- acpH (acyl carrier protein phosphodiesterase): acts upstream of or within, IDA PMID:16107329 | involved in, IEA; IBA
- acpP (acyl carrier protein): acts upstream of or within, IMP PMID:16352845 | involved in, IEA
- acpS (holo-): acts upstream of or within, NAS PMID:7559576 | involved in, IEA
- acpT (holo-): acts upstream of or within, IGI with acpS PMID:10625633
- fabA (beta-hydroxyacyl-acyl carrier protein dehydratase/isomerase): involved in, IMP PMID:4568811; IEA; IBA
- fabB (3-oxoacyl-): acts upstream of or within, IMP PMID:11959552 | involved in, IEA; IBA
- fabD: acts upstream of or within, IMP PMID:4612036 | involved in, IBA; IEA
- fabF (3-oxoacyl-): involved in, IEA; IBA
- fabG (3-oxoacyl-): acts upstream of or within, IMP PMID:14996818 | involved in, IEA
- fabZ (3-hydroxy-acyl-): acts upstream of or within, IDA PMID:8910376 | involved in, IEA; IBA
- MadA: acts upstream of or within, IGI with EcoCyc:EG10277 PMID:31331975 | involved in, IDA PMID:34801557; IEA

Genes annotated directly: involved in, IEA (5):
- cfa (cyclopropane fatty acyl phospholipid synthase)
- fabH (3-oxoacyl-)
- fabI (enoyl-)
- fabR (DNA-binding transcriptional repressor FabR)
- plsX (putative phosphate acyltransferase)

Complexes and other annotated entities (2):
- entBE aryl carrier complex: involved in, IEA
- Acetyl-CoA carboxylase complex: involved in, IDA PMID:4154091

Further genes annotated to more specific terms (4):
gnsB, lipB, lipA, ackA

GO term: fatty acid biosynthetic process
The chemical reactions and pathways resulting in the formation of a fatty acid, any of the aliphatic monocarboxylic acids that can be liberated by hydrolysis from naturally occurring fats and oils. Fatty acids are predominantly straight-chain acids of 4 to 24 carbon atoms, which may be saturated or unsaturated; branched fatty acids and hydroxy fatty acids also occur, and very long chain acids of over 30 carbons are found in waxes.
Identifier: GO:0006633
Synonyms: fatty acid anabolism; fatty acid biosynthesis; fatty acid formation; fatty acid synthesis
Parent terms: is a fatty acid metabolic process; is a lipid biosynthetic process; is a monocarboxylic acid biosynthetic process
Child terms with annotated genes: unsaturated fatty acid biosynthetic process (2); lipoate biosynthetic process (2); fatty acid elongation (4); long-chain fatty acid biosynthetic process (2); short-chain fatty acid biosynthetic process (1); monounsaturated fatty acid biosynthetic process (2)
